# Highly Calcium Permeable Nicotinic Acetylcholine Receptors R-HSA-629597

Organism: Homo sapiens
Source: Enrichr library Reactome 2022
Set type: genes taking part in a curated pathway
Resource: https://reactome.org/download-data

Genes (9):
- CHRNA6 (cholinergic receptor nicotinic alpha 6 subunit)
- CHRNB2 (cholinergic receptor nicotinic beta 2 subunit)
- CHRNA4 (cholinergic receptor nicotinic alpha 4 subunit)
- CHRNB3 (cholinergic receptor nicotinic beta 3 subunit)
- CHRNA3 (cholinergic receptor nicotinic alpha 3 subunit)
- CHRNA5 (cholinergic receptor nicotinic alpha 5 subunit)
- CHRNA1 (cholinergic receptor nicotinic alpha 1 subunit)
- CHRNB4 (cholinergic receptor nicotinic beta 4 subunit)
- CHRNA2 (cholinergic receptor nicotinic alpha 2 subunit)
